GO term: cytoplasmic dynein complex
Species: Homo sapiens
Database: Gene Ontology annotations
Description: Any dynein complex with a homodimeric dynein heavy chain core that catalyzes movement along a microtubule. Cytoplasmic dynein complexes participate in many cytoplasmic transport activities in eukaryotes, such as mRNA localization, intermediate filament transport, nuclear envelope breakdown, apoptosis, transport of centrosomal proteins, mitotic spindle assembly, virus transport, kinetochore functions, and movement of signaling and spindle checkpoint proteins. Some complexes participate in intraflagellar transport. Subunits associated with the dynein heavy chain mediate association between dynein heavy chain and cargoes, and may include light chains and light intermediate chains.
Identifier: GO:0005868
Parent terms: is a dynein complex
Aspect: cellular component
Evidence codes: IBA biological aspect of ancestor; IDA direct assay; IEA electronic annotation; IPI physical interaction; ISS sequence or structural similarity; NAS non-traceable author statement; TAS traceable author statement

Genes annotated directly (23):
- DCTN4 (dynactin subunit 4): part of, IEA
- DYNC1H1 (dynein cytoplasmic 1 heavy chain 1): part of, IDA PMID:21723285; IPI PMID:24986880; IDA PMID:25272277; NAS PMID:8666668; 2 more
- DYNC1I1 (dynein cytoplasmic 1 intermediate chain 1): part of, TAS PMID:10049579; IEA; ISS; IBA
- DYNC1I2 (dynein cytoplasmic 1 intermediate chain 2): part of, IPI PMID:24986880; IEA; IBA
- DYNC1LI1 (dynein cytoplasmic 1 light intermediate chain 1): part of, IDA PMID:19229290; IDA PMID:25272277; IEA; IBA
- DYNC1LI2 (dynein cytoplasmic 1 light intermediate chain 2): part of, IPI PMID:24986880; TAS PMID:7738094; IEA; IBA
- DYNC2H1 (dynein cytoplasmic 2 heavy chain 1): part of, IDA PMID:21723285; IDA (part of ciliated cell) PMID:25830415; IBA; IEA
- DYNC2I1 (dynein 2 intermediate chain 1): part of, IDA PMID:25205765; IDA (part of ciliated cell) PMID:25830415; IDA PMID:31451806; IEA; 1 more
- DYNC2I2 (dynein 2 intermediate chain 2): part of, IDA PMID:25205765; IDA (part of ciliated cell) PMID:25830415; IDA PMID:31451806; IBA; 1 more
- DYNC2LI1 (dynein cytoplasmic 2 light intermediate chain 1): part of, IDA PMID:21723285; IDA PMID:31451806; IEA; IBA; 1 more
- DYNLL1 (dynein light chain LC8-type 1): part of, IPI PMID:24986880; IDA (part of ciliated cell) PMID:25830415; ISS; IBA; 1 more
- DYNLL2 (dynein light chain LC8-type 2): part of, IBA; IEA
- DYNLRB1 (dynein light chain roadblock-type 1): part of, NAS PMID:11750132; IPI PMID:24986880; IEA; ISS; 1 more
- DYNLRB2 (dynein light chain roadblock-type 2): part of, NAS PMID:11750132; IEA; ISS; IBA
- DYNLT1 (dynein light chain Tctex-type 1): part of, IPI PMID:24986880; IDA PMID:25205765; ISS; IBA
- DYNLT2 (dynein light chain Tctex-type 2): part of, IBA
- DYNLT2B (dynein light chain Tctex-type 2B): part of, IDA PMID:25205765; IDA (part of ciliated cell) PMID:25830415; IBA
- DYNLT3 (dynein light chain Tctex-type 3): part of, IDA PMID:11425878; IBA; IEA
- DYNLT4 (dynein light chain Tctex-type 4): part of, IBA
- DYNLT5 (dynein light chain Tctex-type family member 5): part of, IBA
- NUDCD3 (NudC domain containing 3): part of, IDA PMID:25205765
- SNX4 (sorting nexin 4): part of, IDA PMID:17994011
- TPR (translocated promoter region, nuclear basket protein): part of, IDA PMID:20133940
